GO term: regulation of neurotransmitter secretion
Species: Sus scrofa
Database: Gene Ontology annotations
Description: Any process that modulates the frequency, rate or extent of the regulated release of a neurotransmitter from a cell.
Identifier: GO:0046928
Parent terms: is a modulation of chemical synaptic transmission; is a regulation of neurotransmitter transport; is a regulation of secretion by cell
Regulates: regulates neurotransmitter secretion
Child terms with annotated genes: positive regulation of neurotransmitter secretion (5); negative regulation of neurotransmitter secretion (2); regulation of synaptic vesicle exocytosis (24)
Aspect: biological process
Evidence codes: IBA biological aspect of ancestor; IEA electronic annotation

Genes annotated directly (4):
- MCTP1 (multiple C2 and transmembrane domain containing 1): involved in, IBA
- TSPOAP1 (TSPO associated protein 1): involved in, IEA
- HCRT (hypocretin neuropeptide precursor): involved in, IBA
- MCTP2 (multiple C2 and transmembrane domain containing 2): involved in, IBA

Further genes annotated to more specific terms (29):
- BAIAP3 (BAI1 associated protein 3)
- BGLAP (bone gamma-carboxyglutamate protein)
- CSPG5 (chondroitin sulfate proteoglycan 5)
- DTNBP1 (dystrobrevin binding protein 1)
- DVL1 (dishevelled segment polarity protein 1)
- FBXO45 (F-box protein 45)
- GGCX (gamma-glutamyl carboxylase)
- GPR151 (G protein-coupled receptor 151)
- GPR158 (G protein-coupled receptor 158)
- LRRK2 (leucine rich repeat kinase 2)
- NLGN1 (neuroligin 1)
- PNKD (PNKD metallo-beta-lactamase domain containing)
- PREPL (prolyl endopeptidase like)
- PRKCG (protein kinase C gamma)
- RAB3A (RAB3A, member RAS oncogene family)
- RAB5A (RAB5A, member RAS oncogene family)
- RAP1A (RAP1A, member of RAS oncogene family)
- RIMS1 (regulating synaptic membrane exocytosis 1)
- RIMS3 (regulating synaptic membrane exocytosis 3)
- SNAPIN (SNAP associated protein)
- SV2B (synaptic vesicle glycoprotein 2B)
- SV2C (synaptic vesicle glycoprotein 2C)
- SYT1 (synaptotagmin 1)
- SYT13 (synaptotagmin 13)
- SYT2 (synaptotagmin 2)
- SYT5 (synaptotagmin 5)
- SYT8 (synaptotagmin 8)
- VPS18 (VPS18 core subunit of CORVET and HOPS complexes)
- WNT7A (Wnt family member 7A)
